Organism: Mus musculus
Source: Mouse Genome Informatics, Mammalian Phenotype annotations of single-gene genotypes

Genes whose perturbation gives this phenotype (3):
- Cacna1a (calcium channel, voltage-dependent, P/Q type, alpha 1A subunit): Cacna1a<tm3Maag>/Cacna1a<tm3Maag> PMID:19104150; Cacna1a<tm1Maag>/Cacna1a<tm1Maag> PMID:19104150
- Pcdha9 (protocadherin alpha 9): Pcdha9<em1Zhxu>/Pcdha9<em1Zhxu> PMID:38467605; Pcdha9<em2Zhxu>/Pcdha9<em2Zhxu> PMID:38467605
- Atp1a3 (ATPase, Na+/K+ transporting, alpha 3 polypeptide): Atp1a3<tm1Ute>/Atp1a3<+> PMID:25523819; Atp1a3<tm1Mika>/Atp1a3<+> PMID:30071271

Phenotype: hemiplegia
severe or complete loss of muscle function (paralysis) in the limb(s) and in some cases the face on one side of the body
Identifier: MP:0031202
Synonyms: paralysis on one side of body
Parent terms: is a paralysis
